Organism: Homo sapiens
Source: ChEA3 tissue library, liver
Content: genes co-expressed with the factor in samples of this tissue

Co-expressed genes (300):
IRX2-DT, BMP1, IRX2, PPFIA4, COL5A1, DSC3, WNT5A, OR2T10, JPH2, CDON, KRT223P, ADAMTS6, SMCO3, SNAI2, PTGES, ASAP3, CERCAM, C8orf58, SLITRK6, UBL3, OR7C1, KRT5, TMTC2, TBX18, RPL29P19,
NYNRIN, KRT6A, OVCH2, OR2T5, CPXM2, SEMA5A, SLC27A6, BEAN1, NTF4, CDSN, TENT5B, THBS3, L1TD1, ANXA8, ABI3BP, XG, MFAP5, BNIPL, DSG3, GRHL2, NRCAM, A2ML1, EFS, MNMIP1, WFDC6,
PKP1, PRR15, KANK4, AC087650.1, COL7A1, EMILIN2, KRT24, VGLL3, CCNG2, CRISPLD2, ITGB6, STXBP6, SLC2A1, RECK, GRAMD2B, COL17A1, KRT17P1, ENPP1, TGFBI, ANXA8L1, OSR1, IRX1, SLC39A2, SLC1A6, CCN1,
LAMA3, OR2T35, RP11-339B21.8, CITED2, SPINT3, LRRTM3, VLDLR, CASQ1, SSTR4, CADPS2, UCN2, CCDC80, GCNT1, XAGE2, CLEC1A, RP11-807H22.6, AHNAK2, KRT14, NME2P1, POU3F1, ERVV-1, ST6GALNAC3, CTIF, IL1R1, IGFBP3,
PFKFB4, GRAMD2A, MFAP2, TRIM63, RP11-438L7.3, RP5-1155K23.4, CACNA2D3, PHLDB2, NOD2, CORO6, PPP1R14C, DEFB4A, ZC3H12C, GABRP, RP5-944M2.4, VTCN1, FGF11, NFATC4, P2RX2, PORCN, ATP2B4, TNS4, KCTD16, CYP26B1, RNF217,
TGM1, TIMP3, TH, C5orf46, CAPS, CFAP96, ZNF436, NSG1, PRELID2P1, FBN1, PROM2, MARVELD1, ANKFN1, NOG, ALCAM, CHST2, TOM1L2, TMEM43, IL1A, SCEL, AC004870.5, ADAMTS2, GOLGA6L2, TNNT3, FBLN7,
WNT2, COL3A1, SAMTOR, CTB-60B18.22, GPR78, CMKLR2, RP11-552J9.1, KCNMB4, LYPD3, PDGFB, ITGAV, KCNK12, WWC3, SRGAP2, IVL, KCTD1, CLEC7A, TCEAL4, OXSR1, WDR86, THBS1, TCEAL3, KCTD4, MXRA5, FAM181B,
AHDC1, ZBED2, NYAP1, AC234582.2, IL38, KDM3A, GJA5, HILPDA, KLK3, TEAD3, OR7E91P, CHI3L2, MICAL3, KRTAP2-3, PLCD1, DEFB4B, BOLA3P2, SLC18A3, ERCC6, CHIAP2, ADAMTS7P3, GPX7, ADGRF4, CDH10, LAMB1,
DLG4, PTGS2, CGB7, PLA2G4A, STYK1, CLXN, DSC2, KRT17P2, PAM, TEX13A, PRX, PTK7, OR2T11, FUT8, DIP2C, OR10A3, CDC42EP5, SRGAP2C, SACK1B, OR14I1, RP11-155G14.5, RP5-981L23.2, ADM, ZBTB4, EPGN,
DOCK9, PHKA1, LAMC2, ESYT2, GYS1, PAGE3, PTPN21, ZNF827, ZFYVE1, FZD1, ADPRH, SEMA4C, PNMT, GLT8D1, GARIN5B, METTL21C, TBC1D1, OR7E155P, GREB1L, KCTD8, RERE, MAML2, DCN, APOOP4, EBF3,
MGAM, PLSCR5, PYGL, PXN, DNAI1, CNOT12, SBSN, ASAP2, ATP10D, FBLN2, TGM4, OPTN, NDUFB4P11, LNPK, DSC1, UPK3BL1, MMS19, ARHGEF19, OR2H2, FN1, RPS9, N4BP1, SPEG, ZFP42, CD109,
LEP, RGCC, TRIP10, CD248, B3GNT9, C17orf107, GJB3, KRT16P5, LAYN, MME, ANXA1, HIF3A, RHOBTB3, P4HA2, AMOTL1, CCDC89, PDLIM5, MXI1, TDRD9, PPP4R1L, INHA, SGCG, PHF13, KRT6C, OR2T2

Transcription factor: ZNF395 (zinc finger protein 395)
